Organism: Rattus norvegicus
Source: Gene Ontology annotations
Aspect: biological process
Evidence codes: IBA biological aspect of ancestor; IEA electronic annotation; ISO sequence orthology; ISS sequence or structural similarity

Genes annotated directly (3):
- Birc5 (baculoviral IAP repeat-containing 5): involved in, ISS; ISO
- Nde1 (nudE neurodevelopment protein 1): involved in, IBA; IEA; ISO
- Ndel1 (nudE neurodevelopment protein 1-like 1): involved in, IBA

Further genes annotated to more specific terms (112):
Vps4b H3f3bl2 Chmp6 Terf1 Chmp1b Becn1 Terb2 Ska3 Cdca8 Spdl1 Cenpe Sun1 Brca2 Spice1 Kif14 Septin1 Mis12 Ska2 Spdya Ccdc66 Seh1l Psrc1 Ska1 Cenpv Chmp4c
Mei1 Ndc80 Cenpc Mlh1 Kash5 Mapre1 Nup62 Sgo1 Cdt1 Rad21l1 Terb1 Abraxas2 Kif22 Chmp4b Nup160 Cenpf Actr2 Ccnb1 Spc24 Bod1 Rrs1 Ube2b Cenpq Vps4a Kif2c
Cep63 Aurkb Katnb1 Eml3 Nudc Cep57 Champ1 Rab24 Chmp1a Chmp2a Rab11a Pinx1 Kifc1 Gem Nup98 H3f3b Fmn2 Chmp5 Atm Cul3 Chmp7 Mxd3 Eml4 Pibf1 Kpnb1
Actr3 Cep57l1 Wapl Abraxas1 Lmna Chmp3 Iffo1 Zfp207 Kif2b Zw10 Knl1 Xrcc4 Rb1 Ttk Kif18a Cdc23 Ankrd53 Fbxo47 Trappc12 Spc25 Ube2m Nuf2 H3f3al3 Kif18b Chmp2b
H3f3a Majin Incenp Bub3 Meioc Dctn2 Zwint Asb7 Map1s Tex14 Spo11 Sack1d

GO term: chromosome localization
Any process in which a chromosome is transported to, or maintained in, a specific location.
Identifier: GO:0050000
Synonyms: chromosome localisation; establishment and maintenance of chromosome localization; establishment and maintenance of chromosome position
Parent terms: is a organelle localization
Child terms with annotated genes: homologous chromosome orientation in meiotic metaphase I (2); telomere localization (17); chromosome movement towards spindle pole (8); metaphase chromosome alignment (88); chromosome localization to nuclear envelope involved in homologous chromosome segregation (15); chromosome attachment to the nuclear envelope (10); microtubule plus-end directed mitotic chromosome migration (1)
